Relations of Homo sapiens CACNA1B in curated interaction databases, through Pathway Commons

CACNA1B interacts with APBA1 (IntAct/HPRD) [PMID 12177192, 16007100]; APBA2 (IntAct) [PMID 29578633]; CACNB3 (HPRD) [PMID 12161429]; CASK (BIND/IntAct) [PMID 10455105]; GNAO1 (BioGRID/HPRD) [PMID 11395521]; GNB1 (BIND/HPRD) [PMID 15953418]; GNB2 (BioGRID) [PMID 9238069]; HYAL1 (IntAct) [PMID 15728831]; MAP1B (BioGRID) [PMID 25483588]; MAP1LC3B (BioGRID) [PMID 24566975]; MRFAP1 (IntAct) [PMID 17353931]; MTNR1A (IntAct/BioGRID) [PMID 26514267]; OBSL1 (BioGRID) [PMID 31343991]; PDLIM5 (BioGRID/HPRD) [PMID 12665800]; PPM1A (HPRD) [PMID 15728831]; PRKCE (HPRD) [PMID 12665800]; RGS12 (HPRD) [PMID 11130074]; RIMS1 (HPRD) [PMID 11438518]; RXRB (IntAct/BioGRID) [PMID 20195357]; SIGMAR1 (BioGRID) [PMID 28603497]; UBE2L3 (BioGRID) [PMID 24566975, 25483588].